Organism: Drosophila melanogaster
Source: Alliance of Genome Resources disease annotations
Evidence codes: IEA electronic annotation

Associated genes (5):
- para (paralytic): implicated via orthology, IEA based on SCN5A (Hsa)
- SerT (Serotonin transporter): implicated via orthology, IEA based on Slc6a4 (Mmu)
- Set (Set): implicated via orthology, IEA based on TSPYL1 (Hsa)
- Syn1 (Syntrophin-like 1): implicated via orthology, IEA based on SNTA1 (Hsa)
- Vhl (von Hippel-Lindau): implicated via orthology, IEA based on Vhl (Mmu)

Disease: sudden infant death syndrome
A syndrome that is characterized by the sudden death of an infant that is not predicted by medical history and remains unexplained after a thorough forensic autopsy and detailed death scene investigation.
Identifier: DOID:9007
Synonyms: cot death; cot deaths; crib death; SID; SIDS; sudden death of nonspecific cause in infancy
Parent terms: is a syndrome; is a Infant Death; is a Sudden Death
